Beriberi
Homo sapiens, Harmonizome dataset DISEASES Text-mining Gene-Disease Association Evidence Scores 2025

Set type: disease
Association: gene-disease associations from automated text-mining of biomedical literature
Measurement: association by text-mining

Genes (64):
TKT TKTL2 TKTL1 SLC19A3 TPK1 SLC19A2 SLC25A19 BMX THTPA EPHA3 HACL1 SLC5A6 SLC35F3 ALB INS DEK SLC19A1 OGDH SLC22A1 NPPB IL1B REN IL6 TCN1 PC
RFK TNF CRP GSR GPT PDXK MTR KYNU PPCDC ACE ATP12A ATP4A DLD HCAR2 PPARG UPB1 SLC52A3 ATAT1 TNNI3K SLC44A4 FLAD1 AFG1L GPX3 RPL36A-HNRNPH2 TTPA
SLC23A2 GPX6 GPX5 GPX8 GPX7 SLC52A2 DHTKD1 GPX2 SLC25A52 SLC1A3 BTD ENTPD5 MB AKR7A2
